# pancreatic carcinoma

Organism: Saccharomyces cerevisiae S288C
Source: Alliance of Genome Resources disease annotations
Evidence codes: IEA electronic annotation

A pancreas cancer that derives from epithelial cells located in the exocrine pancreas.

Associated genes (2):
- NSR1 (Nsr1p): marker via orthology, IEA based on Hnrnpa2b1 (Rno)
- NOP13 (Nop13p): marker via orthology, IEA based on Hnrnpa2b1 (Rno)

Further genes annotated to more specific terms (32):
AAD10, AAD14, AAD3, AAD4, AAT2, CAK1, FUS3, GTT2, HOG1, HYP2, JHD1, KSS1, MCM7, MGT1, MLH2, PBS2, PRY1, PRY2, PTP1, PTP3, RAS1, RAS2, RPD3, SCH9, SPO14,
SSA1, SSA2, SSA3, SSA4, STE7, UTP10, YNK1

Identifier: DOID:4905
Synonyms: carcinoma of pancreas; exocrine pancreas carcinoma; pancreatic acinar carcinoma
Parent terms: is a malignant exocrine pancreas neoplasm; is a carcinoma
Child terms with annotated genes: pancreatic ductal carcinoma (27); pancreatic adenocarcinoma (25)
